HESX1 (Homo sapiens): relations recorded in MSigDB transcription factor motif sets

HESX1 has its expression controlled by ALX1; ATP12A; CDC5L; CEBPG; FOXA1; FOXA2; FOXD3; FOXF2; FOXI1; FOXJ1; FOXJ2; FOXL1; FOXO1; FOXO4; FOXQ1; GATA1; HNF1A; LHX3; MYOD1; NKX2-1; PDX1; PITX2; POU1F1; PRRX2; SOX5.
HESX1 has its expression controlled by SRY; TRAF4; VSX1.